Organism: Saccharomyces cerevisiae
Source: YeastEnrichr library InterPro Domains 2019
Set type: genes whose proteins contain a domain or belong to a family

Genes (33):
- PIB1 (phosphatidylinositol-3-phosphate-binding ubiquitin-protein ligase)
- FAR1 (cyclin-dependent protein serine/threonine kinase inhibiting protein FAR1)
- PSH1 (ubiquitin-protein ligase PSH1)
- SAN1 (ubiquitin-protein ligase SAN1)
- PEX10 (ubiquitin-protein ligase peroxin 10)
- SLX8 (SUMO-targeted ubiquitin ligase complex subunit SLX8)
- FAP1 (Fap1p)
- APC11 (anaphase promoting complex subunit 11)
- ITT1 (RBR-type E3 ubiquitin transferase)
- MAG2 (RING-type E3 ubiquitin transferase MAG2)
- VPS8 (CORVET complex membrane-binding subunit VPS8)
- MOT2 (CCR4-NOT core ubiquitin-protein ligase subunit MOT2)
- CST9 (SUMO ligase CST9)
- IRC20 (E3 ubiquitin-protein ligase IRC20)
- BRE1 (E3 ubiquitin-protein ligase BRE1)
- RAD5 (DNA helicase RAD5)
- RTC1 (Rtc1p)
- TUL1 (ubiquitin-protein ligase TUL1)
- RKR1 (ubiquitin-protein ligase RKR1)
- ULS1 (translocase ULS1)
- HEL2 (E3 ubiquitin-protein ligase HEL2)
- HRT1 (SCF ubiquitin ligase complex subunit HRT1)
- CWC24 (U2-type spliceosomal complex subunit CWC24)
- ETP1 (Etp1p)
- DMA1 (ubiquitin-conjugating protein DMA1)
- RAD18 (E3 ubiquitin-protein ligase RAD18)
- RAD16 (DNA repair protein RAD16)
- HRD1 (E3 ubiquitin-protein ligase HRD1)
- PEP5 (tethering complex subunit PEP5)
- HEL1 (E3 ubiquitin-protein ligase HEL1)
- TFB3 (TFIIH/NER complex subunit TFB3)
- DMA2 (ubiquitin-conjugating protein DMA2)
- ASR1 (ubiquitin-protein ligase ASR1)

Gene set: Zinc finger, RING-type
